GO term: neutrophil chemotaxis
Species: Sus scrofa
Database: Gene Ontology annotations
Description: The directed movement of a neutrophil cell, the most numerous polymorphonuclear leukocyte found in the blood, in response to an external stimulus, usually an infection or wounding.
Identifier: GO:0030593
Parent terms: is a granulocyte chemotaxis; is a neutrophil migration
Aspect: biological process
Evidence codes: IBA biological aspect of ancestor; IDA direct assay; IEA electronic annotation; ISS sequence or structural similarity

Genes annotated directly (6):
- CCL3L1 (chemokine (C-C motif) ligand 3-like 1): involved in, ISS
- CXCL8 (C-X-C motif chemokine ligand 8): involved in, ISS; IBA; IEA
- PLA2G1B (phospholipase A2 group IB): involved in, IDA PMID:16005851
- PPIA (peptidylprolyl isomerase A): involved in, ISS; IEA
- SYK (spleen associated tyrosine kinase): involved in, IEA; ISS
- TGFB2 (transforming growth factor beta 2): involved in, IDA PMID:8133057

Genes annotated directly: involved in, IEA (14):
A0A287BFR1, A0A8W4F6C3, CKLF, CXADR, CXCL10, CXCL11, CXCL2, CXCL9, DPEP1, EDN2, GBF1, GPR35, LOC100525396, PPIB

Genes annotated directly: involved in, IBA; IEA (8):
AMCF-II, CXCL13, ITGB2, JAML, LOC100520680, PIKFYVE, PPBP, S100A8

Genes annotated directly: involved in, IBA (4):
CCL27, S100A9, LOC100124654, LOC100515345
